Gene list: sizeexclusion
Species: Homo sapiens
Database: Harmonizome dataset GeneRIF Biological Term Annotations
Set type: biological term
Association: gene-biological term associations from literature-supported statements describing functions of genes
Measurement: association by literature curation

Genes (9):
- TGFBR2 (transforming growth factor beta receptor 2)
- YWHAG (tyrosine 3-monooxygenase/tryptophan 5-monooxygenase activation protein gamma)
- S100A9 (S100 calcium binding protein A9)
- CYP2C9 (cytochrome P450 family 2 subfamily C member 9)
- HSPB6 (heat shock protein family B (small) member 6)
- AHI1 (Abelson helper integration site 1)
- MSMB (microseminoprotein beta)
- SERPINF1 (serpin family F member 1)
- CSF3 (colony stimulating factor 3)
